Organism: Danio rerio
Source: FishEnrichr library GO Biological Process GeneRIF Predicted zscore
Set type: genes predicted for the term from their co-expression with genes already linked to it

Genes (90):
actn2b, akt2, alcama, alcamb, amotl2a, bmp10, boc, cav1, cdh2, cdon, cdx4, col18a1a, creb3l2, cyp2aa9, dlx3b, dtnba, dusp6, ednraa, efnb2b, ephb4a, ephb4b, fbn3, fgf3, fgfrl1a, fn1a,
foxc1a, frem1b, fzd2, fzd7a, gas6, gata5, gata6, gnrh3, gpc4, hmcn2, hoxb1a, hspb7, igf2bp1, inppl1a, isl2a, ism1, jam3b, kcnh6a, krt8, lamb1a, ldb3a, lrrc39, mcamb, meox1, mical2a,
mmp15b, msrb3, myf5, myh10, myo18ab, naca, net1, nppa, nppb, pard6gb, pes1, plod1a, popdc1, popdc2, ppp2r3a, rax, rbm24a, rnf207b, rock2a, rps19, ruvbl2, sec31a, sfrp5, six3b, slit3,
smad1, smo, sox21a, sulf1, tbx20, tgfb3, tnnt2a, tpm4a, unc45b, vclb, wls, wnt5b, yap1, ybx1, zeb1b

Gene list: muscle organ morphogenesis (GO:0048644)
